Organism: Homo sapiens
Source: miEAA, NPInter mature

microRNAs (8):
hsa-miR-143-3p, hsa-miR-204-3p, hsa-miR-219a-5p, hsa-miR-29a-3p, hsa-miR-29b-2-5p, hsa-miR-29c-3p, hsa-miR-4770, hsa-miR-6088

microRNA set: TMEM179B
